# Orbital craniosynostosis

Organism: Homo sapiens
Source: Human Phenotype Ontology gene annotations

Genes with this phenotype in their diseases (1):
- P4HB (prolyl 4-hydroxylase subunit beta): Cole-Carpenter syndrome 1 (OMIM:112240)

Identifier: HP:0005472
Parent terms: is a Craniosynostosis; is a Abnormal morphology of bony orbit of skull
